Set: neuronal action potential
Species: Homo sapiens
Database: Harmonizome dataset GO Biological Process Annotations 2023
Description: An action potential that occurs in a neuron. (Gene Ontology, GO_0019228)
Link: http://amigo.geneontology.org/amigo/term/GO_0019228
Set type: biological process
Association: gene-biological process associations from curated gene annotations
Measurement: association by literature curation

Genes (9):
ANK3, CHRNA1, GPER1, KCNA1, KCNA2, KCNMB2, KCNMB3, KCNMB4, MYH7B
